Factor: PCF11 (PCF11 cleavage and polyadenylation factor subunit) (part 3 of 3)
Species: Homo sapiens
Database: GTRD 20.06
Method: at least one ChIP-seq meta-cluster of the factor in the promoter, -1000 to +100 bp from the transcription start site

Bound genes, continued:
NVL, NXF1, NXNL2, NYAP1, OAF, OAS3, OAZ1, OAZ3, OBSCN, OBSCN-AS1, OBSL1, OCEL1, ODAD1, ODC1, OGA, OGFOD2, OGFOD3, OGG1, OGT, OLFM2, OLFML2A, OLMALINC, OLR1, OMA1, OPA3,
OPRL1, OR51F3P, OR7E111P, ORAI1, ORAI3, ORC3, ORC6, ORMDL1, OSBP2, OSBPL10, OSBPL5, OSBPL6, OSGEPL1, OSGEPL1-AS1, OSGIN1, OSM, OSMR, OSR2, OSTC, OSTF1, OTOP2, OTUB1, OTUD6B, OTUD6B-AS1, OTUD7B,
OTX1, OXLD1, OXSM, P2RX4, P2RX5, P2RY6, P3H4, P4HA1, P4HTM, PA2G4, PABIR1, PABPC1, PABPC1L, PABPC4, PABPN1, PACSIN2, PACSIN3, PADI4, PAF1, PAFAH1B3, PAFAH2, PAIP1, PAIP2, PAK4, PALB2,
PALLD, PALM, PALMD, PAM16, PAN2, PANK1, PANK1-AS1, PANK2, PANK3, PANK4, PANO1, PAPLN, PAQR4, PAQR7, PARAIL, PARD3, PARD3B, PARGP1, PARK7, PARN, PARP1, PARP10, PARP12, PARP16, PARP2,
PARP3, PARP6, PASK, PATZ1, PAWR, PAX8, PAX9, PAXBP1, PAXBP1-AS1, PAXIP1, PAXIP1-DT, PBX1, PBX2, PBXIP1, PC, PCAT2, PCBD2, PCBP1-AS1, PCBP2, PCBP4, PCCA, PCCB, PCF11, PCGF1, PCGF6,
PCID2, PCIF1, PCK2, PCLAF, PCMT1, PCMTD1, PCNT, PCNX1, PCNX2, PCNX3, PCOLCE2, PCSK4, PCSK7, PCSK9, PCYOX1L, PCYT1A, PCYT2, PDCD2, PDCD2L, PDCD5, PDCD6, PDE1C, PDE2A, PDE3A, PDE3B,
PDE4A, PDE4B, PDE4C, PDE4D, PDE4D-AS1, PDE4DIP, PDE6D, PDE6G, PDE7A, PDF, PDGFB, PDGFRB, PDHX, PDK3, PDLIM1, PDLIM2, PDLIM4, PDLIM7, PDP1, PDPK1, PDRG1, PDS5B, PDSS1, PDXDC1, PDXP,
PDZD11, PEAK1, PEAR1, PEBP1, PECR, PEG10, PELATON, PELI1, PELO-AS1, PEMT, PEPD, PER1, PER3, PET117, PEX1, PEX10, PEX11B, PEX14, PEX26, PEX3, PEX5, PFAS, PFDN2, PFDN4, PFDN5,
PFKFB2, PFKFB3, PFKFB3-AS1, PFKFB4, PFKL, PFKM, PFKP, PGAM1, PGAM2, PGAM5, PGAP1, PGAP6, PGBD2, PGGT1B, PGM1, PGP, PGPEP1, PHACTR1, PHAX, PHF1, PHF10, PHF11, PHF12, PHF19, PHF20L1,
PHF21A, PHF23, PHF3, PHF8, PHIP, PHKA2, PHKB, PHKG1, PHKG2, PHLDA1, PHLDA2, PHLDA3, PHLDB1, PHLDB2, PHLPP1, PHPT1, PHRF1, PHTF1, PHYH, PHYHD1, PHYHIP, PI4K2A, PIANP, PIAS1, PIAS3,
PICART1, PICSAR, PIDD1, PIERCE1, PIERCE2, PIEZO1, PIEZO2, PIGB, PIGBOS1, PIGC, PIGG, PIGL, PIGO, PIGO-AS1, PIGP, PIGQ, PIH1D1, PIK3C2A, PIK3R2, PIK3R3, PIKFYVE, PILRA, PIM1, PIM2, PIM3,
PIN1, PIN1-DT, PIN4, PINX1, PIP4P1, PIP5KL1, PIPOX, PISD, PITPNA, PITPNA-AS1, PITPNB, PITPNC1, PITPNM3, PITX1, PITX3, PJA2, PKD1, PKD1-AS1, PKD2L2, PKDCC, PKM, PKMYT1, PKN1, PKN3, PKNOX1,
PKP3, PKP4, PLA2G15, PLA2G4C, PLA2G4C-AS1, PLA2G6, PLAAT3, PLAGL2, PLAUR, PLBD2, PLCXD1, PLD1, PLD2, PLD3, PLEC, PLEKHA1, PLEKHA7, PLEKHB2, PLEKHF2, PLEKHG2, PLEKHG4, PLEKHH3, PLEKHJ1, PLEKHM1, PLEKHM3,
PLEKHN1, PLEKHO2, PLIN3, PLIN4, PLIN5, PLK1, PLK2, PLK5, PLLP, PLOD1, PLOD2, PLOD3, PLPBP, PLPP5, PLPPR2, PLS3, PLSCR3, PLXDC1, PLXNA2, PLXNB3, PLXND1, PMEL, PMF1, PMF1-BGLAP, PMM1,
PMP22, PMPCB, PMS1, PMS2, PMS2P4, PNISR, PNKP, PNMA1, PNP, PNPLA2, PNPLA4, PNPLA5, PNPLA6, PNRC1, PNRC2, PODNL1, PODXL2, POFUT1, POFUT4, POGK, POGLUT1, POGZ, POLA2, POLB, POLD1,
POLD2, POLD3, POLDIP3, POLE3, POLG, POLG-DT, POLG2, POLM, POLR1G, POLR1H, POLR1HASP, POLR2C, POLR2E, POLR2F-AS1, POLR2H, POLR2I, POLR2J, POLR2J3-UPK3BL2, POLR2J4, POLR2L, POLR2LP1, POLR3C, POLR3D, POLR3E, POLR3G,
POLR3K, POLRMT, POM121, POM121C, POM121L9P, POMGNT1, POMT2, POMZP3, PON1, PON2, POP5, POR, PORCN, POU6F1, PPAN, PPAN-P2RY11, PPARA, PPEF1, PPFIA1, PPFIA2, PPFIA3, PPFIA4, PPHLN1, PPIA, PPIB,
PPIEL, PPIF, PPIL3, PPIL6, PPIP5K2, PPM1A, PPM1G, PPM1L, PPM1M, PPM1N, PPOX, PPP1CA, PPP1CC, PPP1R10, PPP1R11, PPP1R12B, PPP1R12C, PPP1R13B, PPP1R13B-DT, PPP1R13L, PPP1R14B-AS1, PPP1R15A, PPP1R15B, PPP1R16A, PPP1R18,
PPP1R26, PPP1R35-AS1, PPP1R37, PPP1R3E, PPP1R7, PPP1R9A, PPP1R9B, PPP2R1A, PPP2R1B, PPP2R3B, PPP2R3C, PPP2R5A, PPP3CB-AS1, PPP4C, PPP4R2, PPP4R3A, PPP5C, PPP5D1P, PPP6R1, PPP6R2, PPP6R3, PPT2, PPT2-EGFL8, PRADC1, PRAP1,
PRC1, PRCC, PRCP, PRDM10, PRDM11, PRDM4, PRDX1, PRDX2, PRDX4, PRDX6, PRECSIT, PRELID1, PRELP, PREP, PREPL, PREX1, PRH1, PRH1-PRR4, PRICKLE3, PRIM2, PRKAB2, PRKACA, PRKACB, PRKAG1, PRKAG2,
PRKAR1A, PRKCD, PRKCE, PRKCH, PRKCI, PRKD2, PRKD3, PRKD3-DT, PRKDC, PRKG1-AS1, PRKRA, PRKRIP1, PRMT1, PRMT2, PRMT2IP, PRMT3, PRMT5, PRMT5-DT, PRMT6, PRMT7, PROB1, PROC, PROCA1, PRORP, PROSER2,
PROSER3, PRPF18, PRPF3, PRPF31, PRPF40A, PRPF40B, PRPF6, PRPSAP1, PRPSAP2, PRR11, PRR12, PRR14, PRR22, PRR25, PRR3, PRR4, PRR5, PRR5-ARHGAP8, PRR7, PRRC2B, PRRG2, PRRT1, PRRT2, PRRT3, PRRT3-AS1,
PRSS16, PRSS21, PRSS23, PRSS27, PRSS53, PRSS56, PRTFDC1, PRTG, PRUNE1, PSAT1, PSCA, PSD, PSD3, PSENEN, PSIP1, PSKH1, PSMA1, PSMA3, PSMA3-AS1, PSMA4, PSMA5, PSMA6, PSMA7, PSMB10, PSMB3,
PSMB5, PSMB7, PSMB8, PSMB9, PSMC2, PSMC3IP, PSMD1, PSMD2, PSMD3, PSMD6, PSMD9, PSME2, PSMF1, PSMG1, PSMG2, PSMG3, PSMG3-AS1, PSMG4, PSPH, PSPN, PSTK, PTAR1, PTBP1, PTBP3, PTCD1,
PTCH1, PTDSS2, PTEN, PTGER4, PTGES2, PTGES3, PTGES3L, PTGES3L-AARSD1, PTGFR, PTK2, PTMA, PTMS, PTOV1, PTOV1-AS1, PTP4A1, PTP4A2, PTPA, PTPMT1, PTPN1, PTPN11, PTPN18, PTPN21, PTPN23, PTPN4, PTPN6,
PTPRA, PTPRCAP, PTPRF, PTPRS, PTRH1, PTS, PUF60, PURA, PURB, PUSL1, PVR, PVT1, PWWP2B, PWWP3A, PXDC1, PXK, PXMP4, PXN, PXN-AS1, PXT1, PXYLP1, PYCARD-AS1, PYCR2, PYCR3, PYGM,
PYGO2, PYM1, PYROXD2, QNG1, QSOX1, QTGAL, QTMAN, R3HCC1, R3HCC1L, R3HDM4, RAB11A, RAB11B, RAB11FIP1, RAB11FIP2, RAB11FIP3, RAB12, RAB14, RAB17, RAB1B, RAB24, RAB26, RAB27A, RAB28, RAB29, RAB2B,
RAB34, RAB35, RAB35-AS1, RAB3IL1, RAB40A, RAB42, RAB43, RAB44, RAB4A, RAB4A-AS1, RAB4B, RAB5B, RAB7B, RABAC1, RABEP1, RABEP2, RABEPK, RABGAP1, RABGAP1L, RABGAP1L-DT, RABGEF1, RABGGTA, RABGGTB, RABIF, RABL2B,
RABL6, RACK1, RAD1, RAD17, RAD21, RAD23A, RAD23B, RAD50, RAD51C, RAD51D, RAD52, RAD9A, RAD9B, RAG1, RAI1, RALGDS, RANBP1, RANBP10, RANBP3, RANBP9, RANGAP1, RANGRF, RAP2B, RAPGEF1, RAPGEF2,
RAPGEF6, RARA, RARB, RARG, RARS1, RARS2, RASA1, RASAL1, RASAL2, RASAL2-AS1, RASD1, RASGRP3, RASIP1, RASSF4, RASSF5, RASSF8-AS1, RAVER1, RBBP5, RBFOX2, RBKS, RBL1, RBM10, RBM14, RBM14-RBM4, RBM15,
RBM15-AS1, RBM15B, RBM17, RBM18, RBM23, RBM25, RBM26, RBM26-AS1, RBM3, RBM33-DT, RBM39, RBM4, RBM45, RBM47, RBM48, RBM4B, RBM7, RBMS1, RBMX, RBPJ, RBSN, RC3H2, RCBTB2, RCC1, RCC1L,
RCC2, RCC2-AS1, RCCD1, RCE1, RCL1, RCN1, RCOR1, RCOR3, RDH5, RDX, RECK, RECQL4, REEP4, REL, REL-DT, RELA, RELB, RELL2, RELT, REPIN1, RERE, REX1BD, REXO1, REXO2, REXO4,
REXO5, RF02164, RFC1, RFC4, RFC5, RFESD, RFFL, RFK, RFNG, RFX1, RFXANK, RGL2, RGMB, RGMB-AS1, RGS10, RGS19, RGS2, RGS5, RHBDD2, RHBDD3, RHBDF1, RHBDF2, RHBDL1, RHEB, RHNO1,
RHOB, RHOBTB1, RHOBTB2, RHOBTB2-AS1, RHOC, RHOD, RHOF, RHOG, RHOQ, RHOT2, RHOV, RIBC1, RIC8A, RICTOR, RILP, RILPL1, RILPL2, RIMKLB, RIN1, RIN2, RING1, RINT1, RIOK1, RIPK1, RIPK2,
RIPOR1, RIT1, RITA1, RLIG1, RMC1, RMDN1, RMDN2, RMDN3, RMI1, RMND5B, RMRP, RN7SK, RN7SKP114, RN7SKP175, RN7SKP219, RN7SKP37, RN7SKP80, RN7SKP91, RN7SL181P, RN7SL2, RN7SL241P, RN7SL346P, RN7SL392P, RN7SL449P, RN7SL454P,
RN7SL521P, RN7SL525P, RN7SL546P, RN7SL600P, RN7SL653P, RN7SL752P, RNA5SP146, RNA5SP21, RNA5SP233, RNA5SP74, RNASE11, RNASE4, RNASEH2B, RNASEK, RNASEK-C17orf49, RNF115, RNF123, RNF130, RNF135, RNF14, RNF141, RNF145, RNF167, RNF185, RNF187,
RNF19A, RNF19B, RNF207, RNF213, RNF214, RNF216P1, RNF224, RNF225, RNF24, RNF38, RNF39, RNF40, RNF44, RNF6, RNF7, RNH1, RNPC3, RNPC3-DT, RNPEP, RNPEPL1, RNPS1, RNU11, RNU2-2, RNU2-31P, RNU2-72P,
RNU4-71P, RNU5A-1, RNU5B-1, RNU5E-6P, RNU6-1, RNU6-1009P, RNU6-1327P, RNU6-2, RNU6-232P, RNU6-339P, RNU6-362P, RNU6-450P, RNU6-777P, RNU6-8, RNU6-92P, RNU7-140P, RNU7-24P, RNU7-90P, RNU7-97P, RNVU1-18, RNVU1-2, RNVU1-21, RNVU1-24, RNVU1-26, RNVU1-28,
RNY1, RNY3, RNY4, ROCK2, ROGDI, ROM1, ROPN1L, ROR2, RORC, RP1L1, RP9, RPA1, RPA3, RPAP2, RPF2, RPGR, RPL10, RPL10A, RPL11, RPL12P25, RPL13, RPL13A, RPL13P5, RPL14, RPL15,
RPL17, RPL17-C18orf32, RPL18, RPL21P21, RPL22, RPL22L1, RPL23, RPL23A, RPL23AP5, RPL23AP79, RPL23AP82, RPL24, RPL26, RPL26L1, RPL26L1-AS1, RPL27A, RPL28, RPL29, RPL29P34, RPL3, RPL31, RPL31P59, RPL32P20, RPL34P5, RPL35,
RPL35A, RPL36, RPL36A, RPL36A-HNRNPH2, RPL37, RPL38, RPL4, RPL4P6, RPL5, RPL5P24, RPL6, RPL7A, RPL7L1, RPL7L1P9, RPL7P60, RPL8, RPLP0, RPLP1, RPN1, RPP14, RPP21, RPP25L, RPP38, RPP38-DT, RPRD2,
RPRM, RPS14, RPS15, RPS15A, RPS15AP11, RPS16, RPS17, RPS18, RPS19, RPS2, RPS20, RPS21, RPS23, RPS23P10, RPS24, RPS25P3, RPS26, RPS3A, RPS3P3, RPS4X, RPS4XP16, RPS5, RPS6, RPS6KB1, RPS6KL1,
RPS7, RPS8, RPS9, RPSAP46, RPTOR, RPUSD3, RRAGB, RRAGC, RRAGC-DT, RRAS, RRM2, RRN3, RRP15, RRP36, RRP7BP, RRP8, RRP9, RRS1, RRS1-DT, RS1, RSAD1, RSF1, RSL24D1, RSPH14, RSRC1,
RSRP1, RTBDN, RTEL1, RTEL1-TNFRSF6B, RTL10, RTL8C, RTN2, RTN4, RTN4R, RTN4RL2, RTTN, RUFY1, RUFY1-AS1, RUFY2, RUSC1, RUSC1-AS1, RUSC2, RUSF1, RUSF1-DT, RWDD1, RWDD2A, RYK, RYR1, RYR3, S100A1,
S100A11, S100A13, S100A14, S100A16, S100A2, S100A4, S100A5, S100A6, S100A9, S100PBP, SAC3D1, SACK1A, SACK1B, SACK1D, SACK1E, SACK1G, SACK1H, SACM1L, SAE1, SAFB, SAFB2, SALL4, SAMD10, SAMD11, SAMD13,
SAMD4B, SAMD8, SAMM50, SAP30, SAP30-DT, SAR1B, SARM1, SARS2, SART1, SAT1, SAT2, SAV1, SAXO3, SAXO5, SBF2, SBF2-AS1, SBNO2, SCAANT1, SCAF1, SCAF11, SCAF8, SCAMP1, SCAMP1-AS1, SCAMP3, SCAMP4,
SCAMP5, SCAND1, SCAND3, SCAP, SCARB1, SCARNA16, SCARNA2, SCAT8, SCD, SCFD1, SCHIP1, SCML1, SCML2, SCN1A, SCN1B, SCNN1A, SCNN1D, SCO1, SCO2, SCP2, SCRIB, SCRN2, SCYL1, SCYL3, SDC4,
SDCBP, SDHAF2, SDHAF3, SDHAP2, SDHAP4, SDHD, SDR39U1, SEC11A, SEC11C, SEC13, SEC14L1, SEC14L2, SEC16A, SEC1P, SEC22B, SEC24B, SEC24B-AS1, SEC24C, SEC31A, SEC61A1, SEC61A2, SEC61G, SEC61G-DT, SECISBP2, SECISBP2L,
SECTM1, SEH1L, SELENOH, SELENOI, SELENOO, SELENOS, SELENOW, SELPLG, SEM1, SEMA3B, SEMA3C, SEMA3F, SEMA4B, SEMA4C, SEMA6B, SEMA7A, SENP1, SENP2, SENP3, SEPHS1, SEPTIN1, SEPTIN10, SEPTIN2, SEPTIN7, SEPTIN7-DT,
SEPTIN7P2, SEPTIN9, SEPTIN9-DT, SERAC1, SERBP1, SERF2, SERHL2, SERINC4, SERP1, SERPINB6, SERPINH1, SERTAD2, SERTAD3, SERTAD3-AS1, SET, SETBP1, SETD1A, SETD1B, SETD4, SETD5, SETD6, SETMAR, SEZ6, SF3A2, SF3A3,
SF3B3, SF3B6, SFR1, SFXN4, SFXN5, SGCE, SGK1, SGK3, SGMS1, SGO2, SGPL1, SGPP1, SGSH, SGSM1, SGSM2, SGSM3, SH2B1, SH2B2, SH2D2A, SH2D3A, SH2D5, SH2D6, SH3BGRL3, SH3BP1, SH3BP5,
SH3BP5-AS1, SH3D19, SH3GL1, SH3GL2, SH3KBP1, SH3PXD2B, SH3RF3, SH3TC1, SHANK1, SHARPIN, SHBG, SHC1, SHC4, SHD, SHF, SHFL, SHKBP1, SIAE, SIAH1, SIAH2, SIDT2, SIGIRR, SIGLEC1, SIL1, SIN3A,
SINHCAF, SIPA1, SIPA1L1, SIPA1L3, SIRT1, SIRT6, SIRT7, SIVA1, SIX4, SIX5, SKIDA1, SKIL, SLBP, SLC10A3, SLC12A2, SLC12A2-DT, SLC12A4, SLC12A6, SLC12A9, SLC12A9-AS1, SLC15A3, SLC16A1, SLC16A3, SLC16A5, SLC17A5,
SLC19A1, SLC1A5, SLC1A6, SLC20A1, SLC22A15, SLC23A1, SLC24A1, SLC25A1, SLC25A10, SLC25A11, SLC25A13, SLC25A15, SLC25A17, SLC25A19, SLC25A20, SLC25A22, SLC25A23, SLC25A24, SLC25A28, SLC25A32, SLC25A35, SLC25A39, SLC25A42, SLC25A43, SLC25A45,
SLC25A5, SLC25A5-AS1, SLC25A6, SLC26A11, SLC26A6, SLC27A3, SLC27A4, SLC27A5, SLC29A3, SLC2A1, SLC2A1-DT, SLC2A11, SLC2A4RG, SLC30A7, SLC30A9, SLC33A1, SLC34A3, SLC35A1, SLC35A2, SLC35A3, SLC35A4, SLC35A5, SLC35B1, SLC35B2, SLC35D2,
SLC35E1, SLC35E2B, SLC35E3, SLC35F2, SLC35F3, SLC35F5, SLC35H1, SLC36A4, SLC38A1, SLC38A10, SLC38A2, SLC38A2-AS1, SLC38A3, SLC38A4-AS1, SLC39A1, SLC39A13, SLC39A3, SLC39A5, SLC39A7, SLC3A2, SLC43A1, SLC43A2, SLC43A3, SLC44A1, SLC44A2,
SLC45A4, SLC46A1, SLC4A1, SLC4A11, SLC4A2, SLC4A7, SLC4A8, SLC50A1, SLC52A2, SLC5A5, SLC5A6, SLC60A2, SLC60A2-DT, SLC61A1, SLC67A1, SLC6A20, SLC6A6, SLC6A8, SLC6A9, SLC71A1, SLC75A1, SLC7A2, SLC7A5, SLC7A6, SLC7A6OS,
SLC8B1, SLC9A1, SLC9A5, SLC9B1, SLC9D1, SLF1, SLF2, SLFNL1, SLITRK5, SLTM, SLX9, SMAD2, SMAD3, SMAD5, SMAD6, SMAD7, SMAGP, SMARCA2, SMARCA4, SMARCC1, SMARCD1, SMC1A, SMCHD1, SMCO4, SMDT1,
SMG1P1, SMG1P3, SMG8, SMG9, SMIM12, SMIM13, SMIM14, SMIM2-AS1, SMIM29, SMIM29-AS1, SMIM7, SMPD2, SMPD4, SMPD4BP, SMTN, SMUG1-AS1, SMYD3, SMYD4, SNAI1, SNAI3-AS1, SNAP23, SNAP47, SNAPC1, SNAPC4, SNAPC5,
SNCAIP-AS3, SNF8, SNHG11, SNHG12, SNHG15, SNHG16, SNHG17, SNHG20, SNHG25, SNHG26, SNHG29, SNHG3, SNHG32, SNHG5, SNHG7, SNHG8, SNIP1, SNN, SNORA1, SNORA10, SNORA13, SNORA14B, SNORA16A, SNORA21, SNORA24,
SNORA24B, SNORA48, SNORA50C, SNORA57, SNORA63, SNORA64, SNORA65, SNORA70, SNORA73B, SNORA74D, SNORA78, SNORA8, SNORA9, SNORD10, SNORD104, SNORD12C, SNORD1C, SNORD2, SNORD24, SNORD32A, SNORD33, SNORD34, SNORD35A, SNORD35B, SNORD42A,
SNORD43, SNORD45C, SNORD46, SNORD48, SNORD49A, SNORD4A, SNORD4B, SNORD50B, SNORD54, SNORD55, SNORD58A, SNORD58B, SNORD59A, SNORD6, SNORD95, SNPH, SNRNP200, SNRNP25, SNRNP27, SNRNP48, SNRPA1, SNRPA1-DT, SNRPB, SNRPB2, SNRPC,
SNRPD1, SNRPD3, SNRPE, SNRPG, SNTB2, SNUPN, SNX1, SNX12, SNX14, SNX15, SNX16, SNX19, SNX29, SNX29P2, SNX3, SNX30, SNX30-DT, SNX9, SOCS2, SOCS3, SOCS3-DT, SOCS5, SOCS7, SOD1, SOD2,
SON, SORBS1, SORBS3, SOS1, SOS2, SOWAHC, SOX12, SOX15, SOX18, SP110, SP2, SP3, SPA17, SPACA4, SPAG1, SPAG4, SPAG5, SPAG7, SPAG8, SPAG9, SPATA2, SPATA20, SPATS2, SPCS1, SPDEF,
SPDYA, SPEF1, SPEG, SPEM1, SPESP1, SPHK1, SPHK2, SPIN1, SPIN3, SPINT2, SPIRE2, SPNS2, SPOCD1, SPOCK1, SPOCK2, SPON2, SPOP, SPOPL, SPOUT1, SPPL2A, SPPL2C, SPPL3, SPRED1, SPRED2, SPRED3,
SPRY1, SPRYD4, SPRYD7, SPSB3, SPTAN1, SPTBN2, SPTBN4, SPTBN5, SPTSSA, SQSTM1, SRA1, SRC, SRCAP, SRCAP-AS1, SRCIN1, SRD5A1, SRD5A3, SREBF1, SREBF2, SREK1, SREK1IP1, SRI, SRM, SRP54, SRP68,
SRPK1, SRPK2, SRPK3, SRPRB, SRRM2, SRRM2-AS1, SRRM3, SRRT, SRSF10, SRSF11, SRSF2, SRSF3, SRSF4, SRSF5, SRSF7, SRXN1, SS18, SS18L1, SS18L2, SSBP1, SSBP2, SSBP3, SSBP4, SSC4D, SSC5D,
SSH2, SSH3, SSPN-AS1, SSR1, SSR4P1, SSRP1, SSU72, SSU72-AS1, SSUH2, SSX2IP, ST14, ST20, ST20-MTHFS, ST3GAL2, ST3GAL3, ST3GAL4, ST6GAL1, ST6GALNAC2, ST6GALNAC6, ST6GALNAC6-1, STAB1, STAG1, STAG1-DT, STAM2, STAP2,
STARD13-AS, STARD3NL, STARD7, STARD9, STAT3, STAT5A, STAT5B, STAT6, STAU1, STEAP4, STEEP1, STIL, STIP1, STK10, STK17A, STK25, STK26, STK32C, STK38L, STK40, STMN1, STMN3, STMP1, STN1, STOM,
STOML1, STOML2, STPG3, STRA6, STRADA, STRBP, STRIP2, STRN3, STT3B, STUB1, STUB1-DT, STX10, STX16, STX16-NPEPL1, STX18, STX18-AS1, STX3, STX5, STX5-DT, STX8, STXBP2, STXBP3, STXBP5, STXBP5-AS1, STYX,
STYXL1, SUCLA2, SUCLA2-AS1, SUGCT, SUGT1, SUGT1-DT, SUGT1P1, SUGT1P4-STRA6LP, SUGT1P4-STRA6LP-CCDC180, SULT2B1, SULT6B1, SUMF2, SUMO2, SUN2, SUOX, SUPT16H, SUPT3H, SUPT4H1, SUPT5H, SUPV3L1, SURF1, SURF2, SURF6, SUSD3, SUV39H1,
SVBP, SVIL, SWSAP1, SYAP1, SYBU, SYCE2, SYDE2, SYMPK, SYN1, SYNC, SYNCRIP, SYNE1, SYNE2, SYNGAP1, SYNGR2, SYNGR3, SYNGR4, SYNJ1, SYNPO, SYNPO2L, SYNRG, SYP, SYS1, SYS1-DBNDD2, SYT12,
SYT17, SYT7, SYTL1, SZRD1, TAB1, TACO1, TADA1, TADA2A, TAF10, TAF11, TAF15, TAF1D, TAF2, TAF3, TAF4, TAF5, TAF5L, TAF6, TAF6L, TAF9, TAFA2, TAFAZZIN, TAGLN, TAGLN2, TALDO1,
TAMM41, TANGO2, TAOK1, TAOK2, TAOK3, TAP2, TAPT1, TAPT1-AS1, TARBP2, TARS1, TARS2, TAS1R1, TAS1R3, TATDN3, TAX1BP1, TAX1BP3, TBC1D10A, TBC1D10C, TBC1D13, TBC1D14, TBC1D17, TBC1D19, TBC1D23, TBC1D25, TBC1D31,
TBC1D3P7, TBC1D4, TBC1D9, TBC1D9B, TBCB, TBCCD1, TBCD, TBK1, TBL1X, TBL1XR1, TBL3, TBPL1, TBX1, TBX3, TBX6, TBXA2R, TCEA1, TCEA2, TCEAL1, TCERG1, TCF12, TCF25, TCF3, TCF7L2, TCP1,
TCTN3, TDP1, TDRD3, TDRD7, TEAD1, TEAD2, TEAD3, TEDC1, TEDC2, TEDC2-AS1, TEFM, TEKTIP1, TENT2, TENT4A, TENT5B, TENT5C-DT, TEP1, TERB1, TESC, TESMIN, TET2, TEX14, TEX2, TEX22, TEX261,
TEX264, TEX30, TEX38, TFAM, TFAP2A, TFAP2C, TFAP4, TFB1M, TFB2M, TFCP2, TFDP1, TFEB, TFG, TFPT, TGFBR1, TGFBR3, TGFBR3L, TGIF1, TGS1, THADA, THAP2, THAP3, THAP7, THAP9, THAP9-AS1,
THBS3, THBS3-AS1, THEM4, THEM6, THOC1, THOC2, THOC5, THOC6, THRB, THSD4, THUMPD1, THUMPD2, THUMPD3, THUMPD3-AS1, TIA1, TIFA, TIGAR, TIGD1, TIGD2, TIGD3, TIGD5, TIGD6, TIMCC, TIMELESS, TIMM10,
TIMM13, TIMM17A, TIMM21, TIMM22, TIMM23, TIMM29, TIMM8B, TIMM9, TIMMDC1, TIMP1, TINAGL1, TINCR, TINF2, TIPARP, TIPE1, TIPIN, TJAP1, TJP3, TK2, TKFC, TKT, TLCD1, TLCD2, TLCD3A, TLCD3B,
TLE2, TLE3, TLE4, TLE5, TLE6, TLK2, TLL1, TLN1, TLNRD1, TLX3, TM2D1, TM4SF1, TM4SF1-AS1, TM4SF19-AS1, TM7SF2, TM9SF1, TM9SF2, TMA16, TMC4, TMC6, TMC8, TMCO1, TMED1, TMED5, TMEM101,
TMEM106B, TMEM11, TMEM11-DT, TMEM115, TMEM117, TMEM119, TMEM120A, TMEM120B, TMEM121, TMEM125, TMEM126A, TMEM129, TMEM132A, TMEM134, TMEM135, TMEM138, TMEM139, TMEM143, TMEM147, TMEM147-AS1, TMEM14B, TMEM14B-DT, TMEM14C, TMEM150A, TMEM160,
TMEM161A, TMEM167B, TMEM169, TMEM179B, TMEM183A, TMEM184A, TMEM184B, TMEM185B, TMEM187, TMEM190, TMEM198B, TMEM200B, TMEM209, TMEM216, TMEM222, TMEM223, TMEM230, TMEM231, TMEM237, TMEM242, TMEM243, TMEM248, TMEM250, TMEM253, TMEM254,
TMEM259, TMEM260, TMEM267, TMEM268, TMEM35B, TMEM37, TMEM38A, TMEM39A, TMEM40, TMEM41A, TMEM42, TMEM43, TMEM44, TMEM51, TMEM52B, TMEM63A, TMEM64, TMEM68, TMEM69, TMEM70, TMEM87B, TMEM8B, TMEM9, TMEM91, TMEM9B,
TMF1, TMPO, TMPRSS6, TMPRSS9, TMSB10, TMSB4X, TMT1A, TMTC1, TMUB2, TMX4, TNFAIP8, TNFRSF10A, TNFRSF10A-DT, TNFRSF13C, TNFRSF1A, TNFRSF6B, TNFSF13, TNIP1, TNIP2, TNK2, TNNC1, TNNT2, TNPO1, TNPO2, TNRC18,
TNRC6A, TNRC6B, TNS2, TNS2-AS1, TNS3, TOB1, TOB1-AS1, TOB2, TOGARAM2, TOM1, TOMM20, TOMM22, TOMM40, TOMM6, TOMM70, TOP3B, TOPBP1, TOPORS, TOR1AIP2, TOR3A, TOR4A, TOX2, TOX4, TP53BP2, TP53I11,
TP53I13, TP53INP2, TPBG, TPCN1, TPD52, TPD52L1, TPD52L2, TPI1, TPK1, TPM1, TPM2, TPM4, TPRA1, TPRKB, TPRN, TPT1, TRA2B, TRABD, TRADD, TRAF2, TRAF4, TRAF6, TRAK1, TRAM1, TRAM2,
TRAM2-AS1, TRANK1, TRAP1, TRAPPC14, TRAPPC2, TRAPPC2L, TRAPPC3, TRAPPC9, TRDMT1, TRERF1, TREX2, TRGJ1, TRIAP1, TRIB1, TRIB3, TRIM11, TRIM17, TRIM25, TRIM26, TRIM28, TRIM29, TRIM3, TRIM32, TRIM37, TRIM39,
TRIM41, TRIM44, TRIM45, TRIM46, TRIM47, TRIM52, TRIM56, TRIM65, TRIM69, TRIM7, TRIM8, TRIOBP, TRIP10, TRIP11, TRIP13, TRIP4, TRIP6, TRIR, TRMT1, TRMT2A, TRMU, TRPC4AP, TRPM2, TRPM6, TRPT1,
TRPV4, TSACC, TSC1, TSC22D1, TSC22D4, TSEN15, TSEN54, TSFM, TSGA10, TSHZ2, TSKU, TSKU-AS1, TSLIG3B, TSNAX, TSNAX-DT, TSNAXIP1, TSPAN10, TSPAN16, TSPAN17, TSPAN31, TSPAN4, TSPAN9, TSPO, TSPY26P, TSPYL1,
TSR1, TSR2, TSR3, TSSC4, TSSK3, TST, TTC16, TTC17, TTC28, TTC3, TTC32, TTC33, TTC39C, TTC4, TTC5, TTC6, TTC9C, TTI2, TTL, TTLL11, TTLL3, TTLL8, TTPAL, TTYH1, TTYH3,
TUBA1B, TUBA1C, TUBA4A, TUBA4B, TUBB, TUBB2A, TUBB3, TUBB4B, TUBGCP3, TUBGCP4, TUBGCP5, TUBGCP6, TUFM, TULP1, TULP3, TUSC1, TUSC2, TUT1, TUT4, TVP23B, TXLNA, TXN, TXN2, TXNDC11, TXNDC12,
TXNDC17, TXNDC5, TXNDC9, TXNIP, TXNL1, TXNRD1, TXNRD2, TYK2, TYMS, TYROBP, TYSND1, TZMP1, U2AF1L4, U2AF2, U2SURP, U2SURP-AS1, U47924.1, U47924.2, UAP1, UBA1, UBA2, UBA52, UBAC2, UBALD1, UBAP2,
UBAP2L, UBB, UBC, UBE2B, UBE2C, UBE2D2, UBE2D3, UBE2D4, UBE2I, UBE2J2, UBE2L3, UBE2M, UBE2O, UBE2Q1, UBE2Q2, UBE2S, UBE2V1, UBE2Z, UBE3A, UBE3C, UBFD1, UBL3, UBL4A, UBL5, UBN1,
UBP1, UBQLN1, UBQLN1-AS1, UBQLN2, UBTF, UBXN1, UBXN2B, UBXN6, UBXN8, UCK2, UCKL1, UCP2, UFC1, UFD1-AS1, UFSP1, UGGT2, UGP2, UIMC1, ULK3, UMAD1, UNC119, UNC119B, UNC13A, UNC13D, UNC45A,
UNC93B1, UNG, UNK, UNKL, UPF1, UPF3A, UPP1, UQCC3, UQCC6, UQCR11, UQCRH, URAHP, URB1, URB2, URGCP, UROD, USB1, USE1, USF1, USF2, USF3, USH1G, USP1, USP13, USP15,
USP21, USP22, USP3-AS1, USP30, USP32, USP34, USP34-DT, USP35, USP36, USP38, USP38-DT, USP39, USP40, USP47, USP48, USP53, USP6, USP6NL, USP8, USPL1, UST, UTP18, UTP3, UTP4, UTS2B,
UXT-AS1, VAMP4, VAPA, VAPB, VARS1, VARS2, VASN, VASP, VAV1, VAV2, VAV3, VCP, VDAC1, VDAC2, VEGFA, VEZF1, VGF, VHL, VIM, VMP1, VN1R106P, VPREB3, VPS13B, VPS13B-DT, VPS13D,
VPS18, VPS25, VPS28, VPS29, VPS33A, VPS35, VPS37B, VPS37C, VPS37D, VPS45, VPS4A, VPS50, VPS51, VPS52, VPS54, VPS72, VPS9D1, VRK2, VSIG10, VSTM2L, VTA1, VTI1B, VTN, VTRNA1-1, VTRNA1-2,
VTRNA1-3, VWA7, VWA8, VWA8-AS1, VXN, WASHC2C, WASHC2FP, WASL, WASL-DT, WBP1, WBP4, WDFY1, WDFY2, WDR11, WDR11-DT, WDR12, WDR13, WDR24, WDR27, WDR31, WDR36, WDR37, WDR38, WDR4, WDR43,
WDR44, WDR45, WDR46, WDR54, WDR55, WDR5B, WDR5B-DT, WDR6, WDR64, WDR70, WDR73, WDR74, WDR81, WDR83, WDR83OS, WDR90, WEE1, WEE2-AS1, WFDC3, WFIKKN1, WHR1, WHRN, WIPF2, WIZ, WLS,
WNK1, WNK4, WNT2B, WNT5A, WNT5A-AS1, WRAP53, WRNIP1, WSCD2, WWC1, WWTR1, WWTR1-AS1, XBP1, XIAP, XPO1, XPOT, XRCC1, XRCC3, XRN1, XTBD1, XXYLT1, XYLT2, YAF2, YARS1, YARS2, YBEY,
YBX1, YEATS2, YIF1B, YIPF2, YJU2, YJU2B, YPEL3, YPEL3-DT, YTHDF1, YWHAE, YWHAH, YWHAZ, YY1, YY1AP1, Y_RNA, Z69720.1, Z82244.2, Z93930.2, Z95114.1, Z97653.1, ZBED1, ZBED3, ZBED3-AS1, ZBED4, ZBED5,
ZBED5-AS1, ZBED8, ZBED8L, ZBTB1, ZBTB11, ZBTB12, ZBTB14, ZBTB2, ZBTB20, ZBTB20-AS4, ZBTB22, ZBTB25, ZBTB32, ZBTB34, ZBTB35, ZBTB37, ZBTB38, ZBTB39, ZBTB4, ZBTB40, ZBTB42, ZBTB43, ZBTB44, ZBTB44-DT, ZBTB45,
ZBTB5, ZBTB6, ZBTB7A, ZBTB7B, ZBTB9, ZC2HC1C, ZC3H10, ZC3H12A, ZC3H12D, ZC3H14, ZC3H18, ZC3H3, ZC3H4, ZC3H6, ZC3H7A, ZCCHC17, ZCCHC2, ZCCHC3, ZCCHC4, ZCCHC7, ZCCHC9, ZCWPW1, ZDHHC11, ZDHHC11B, ZDHHC12,
ZDHHC14, ZDHHC23, ZDHHC24, ZDHHC3, ZDHHC7, ZDHHC8, ZER1, ZFAND1, ZFAND2A, ZFAND2B, ZFAND4, ZFAND5, ZFAS1, ZFAT, ZFC3H1, ZFHX3, ZFP1, ZFP36, ZFP36L1, ZFP36L2, ZFP62, ZFP64, ZFP91P1, ZFPM1, ZFPM1-AS1,
ZFTRAF1, ZFX, ZFX-AS1, ZFYVE16, ZFYVE19, ZFYVE21, ZG16, ZGLP1, ZGPAT, ZHX2, ZIC2, ZKSCAN1, ZKSCAN2, ZKSCAN4, ZKSCAN5, ZKSCAN8, ZMIZ2, ZMPSTE24, ZMYM3, ZMYM4, ZMYM6, ZMYND11, ZNF101, ZNF106, ZNF133,
ZNF140, ZNF142, ZNF143, ZNF143-AS1, ZNF148, ZNF155, ZNF160, ZNF165, ZNF18, ZNF205, ZNF212, ZNF213, ZNF213-AS1, ZNF215, ZNF219, ZNF221, ZNF223, ZNF23, ZNF230, ZNF230-DT, ZNF232, ZNF232-AS1, ZNF234, ZNF24, ZNF251,
ZNF260, ZNF264, ZNF268, ZNF271P, ZNF274, ZNF276, ZNF280C, ZNF280D, ZNF295-AS1, ZNF3, ZNF300, ZNF319, ZNF324, ZNF324B, ZNF331, ZNF335, ZNF337, ZNF33A, ZNF34, ZNF341, ZNF341-AS1, ZNF35, ZNF354A, ZNF362, ZNF367,
ZNF37A, ZNF37BP, ZNF383, ZNF384, ZNF385A, ZNF394, ZNF395, ZNF398, ZNF407, ZNF41, ZNF410, ZNF425, ZNF428, ZNF444, ZNF445, ZNF446, ZNF473CR, ZNF487, ZNF490, ZNF496, ZNF500, ZNF513, ZNF514, ZNF517, ZNF524,
ZNF527, ZNF529, ZNF529-AS1, ZNF532, ZNF544, ZNF554, ZNF555, ZNF561, ZNF561-AS1, ZNF57, ZNF575, ZNF579, ZNF580, ZNF581, ZNF584, ZNF585B, ZNF587, ZNF587B, ZNF592, ZNF594, ZNF594-DT, ZNF598, ZNF606, ZNF607, ZNF623,
ZNF628, ZNF639, ZNF641, ZNF646, ZNF652, ZNF652-AS1, ZNF653, ZNF668, ZNF672, ZNF687, ZNF687-AS1, ZNF688, ZNF689, ZNF692, ZNF692-DT, ZNF696, ZNF697, ZNF70, ZNF706, ZNF721, ZNF740, ZNF746, ZNF747, ZNF747-DT, ZNF749,
ZNF76, ZNF764, ZNF767P, ZNF768, ZNF77, ZNF770, ZNF771, ZNF775, ZNF777, ZNF782, ZNF783, ZNF787, ZNF789, ZNF791, ZNF8, ZNF8-DT, ZNF8-ERVK3-1, ZNF805, ZNF821, ZNF837, ZNF839, ZNF860, ZNF865, ZNF875, ZNF888,
ZNFX1, ZNHIT1, ZNHIT2, ZNHIT3, ZNRF1, ZP3, ZRANB2, ZRANB2-DT, ZRANB3, ZRSR2, ZSCAN12, ZSCAN16, ZSCAN16-AS1, ZSCAN25, ZSCAN26, ZSCAN29, ZSCAN30, ZSCAN31, ZSWIM3, ZSWIM4, ZSWIM8, ZSWIM9, ZUP1, ZWILCH, ZYX,
ZZEF1, ZZZ3
